Organism: Homo sapiens
Source: MSigDB 2026.2.Hs, KEGG legacy pathways

Members (101):
- ADCY1 (adenylate cyclase 1)
- ADCY2 (adenylate cyclase 2)
- ADCY3 (adenylate cyclase 3)
- ADCY4 (adenylate cyclase 4)
- ADCY5 (adenylate cyclase 5)
- ADCY6 (adenylate cyclase 6)
- ADCY7 (adenylate cyclase 7)
- ADCY8 (adenylate cyclase 8)
- ADCY9 (adenylate cyclase 9)
- ATF4 (activating transcription factor 4)
- CACNA1C (calcium voltage-gated channel subunit alpha1 C)
- CACNA1D (calcium voltage-gated channel subunit alpha1 D)
- CACNA1F (calcium voltage-gated channel subunit alpha1 F)
- CACNA1S (calcium voltage-gated channel subunit alpha1 S)
- CALM1 (calmodulin 1)
- CALM2 (calmodulin 2)
- CALM3 (calmodulin 3)
- CALML3 (calmodulin like 3)
- CALML5 (calmodulin like 5)
- CALML6 (calmodulin like 6)
- CAMK2A (calcium/calmodulin dependent protein kinase II alpha)
- CAMK2B (calcium/calmodulin dependent protein kinase II beta)
- CAMK2D (calcium/calmodulin dependent protein kinase II delta)
- CAMK2G (calcium/calmodulin dependent protein kinase II gamma)
- CDC42 (cell division cycle 42)
- CGA (glycoprotein hormones, alpha polypeptide)
- EGFR (epidermal growth factor receptor)
- ELK1 (ETS transcription factor ELK1)
- FSHB (follicle stimulating hormone subunit beta)
- GNA11 (G protein subunit alpha 11)
- GNAQ (G protein subunit alpha q)
- GNAS (GNAS complex locus)
- GNRH1 (gonadotropin releasing hormone 1)
- GNRH2 (gonadotropin releasing hormone 2)
- GNRHR (gonadotropin releasing hormone receptor)
- GRB2 (growth factor receptor bound protein 2)
- HBEGF (heparin binding EGF like growth factor)
- HRAS (HRas proto-oncogene, GTPase)
- ITPR1 (inositol 1,4,5-trisphosphate receptor type 1)
- ITPR2 (inositol 1,4,5-trisphosphate receptor type 2)
- ITPR3 (inositol 1,4,5-trisphosphate receptor type 3)
- JMJD7-PLA2G4B (JMJD7-PLA2G4B readthrough)
- JUN (Jun proto-oncogene, AP-1 transcription factor subunit)
- KRAS (KRas proto-oncogene, GTPase)
- LHB (luteinizing hormone subunit beta)
- MAP2K1 (mitogen-activated protein kinase kinase 1)
- MAP2K2 (mitogen-activated protein kinase kinase 2)
- MAP2K3 (mitogen-activated protein kinase kinase 3)
- MAP2K4 (mitogen-activated protein kinase kinase 4)
- MAP2K6 (mitogen-activated protein kinase kinase 6)
- MAP2K7 (mitogen-activated protein kinase kinase 7)
- MAP3K1 (mitogen-activated protein kinase kinase kinase 1)
- MAP3K2 (mitogen-activated protein kinase kinase kinase 2)
- MAP3K3 (mitogen-activated protein kinase kinase kinase 3)
- MAP3K4 (mitogen-activated protein kinase kinase kinase 4)
- MAPK1 (mitogen-activated protein kinase 1)
- MAPK10 (mitogen-activated protein kinase 10)
- MAPK11 (mitogen-activated protein kinase 11)
- MAPK12 (mitogen-activated protein kinase 12)
- MAPK13 (mitogen-activated protein kinase 13)
- MAPK14 (mitogen-activated protein kinase 14)
- MAPK3 (mitogen-activated protein kinase 3)
- MAPK7 (mitogen-activated protein kinase 7)
- MAPK8 (mitogen-activated protein kinase 8)
- MAPK9 (mitogen-activated protein kinase 9)
- MMP14 (matrix metallopeptidase 14)
- MMP2 (matrix metallopeptidase 2)
- NRAS (NRAS proto-oncogene, GTPase)
- PLA2G10 (phospholipase A2 group X)
- PLA2G12A (phospholipase A2 group XIIA)
- PLA2G12B (phospholipase A2 group XIIB)
- PLA2G1B (phospholipase A2 group IB)
- PLA2G2A (phospholipase A2 group IIA)
- PLA2G2C (phospholipase A2 group IIC)
- PLA2G2D (phospholipase A2 group IID)
- PLA2G2E (phospholipase A2 group IIE)
- PLA2G2F (phospholipase A2 group IIF)
- PLA2G3 (phospholipase A2 group III)
- PLA2G4A (phospholipase A2 group IVA)
- PLA2G4B (phospholipase A2 group IVB)
- PLA2G4E (phospholipase A2 group IVE)
- PLA2G5 (phospholipase A2 group V)
- PLA2G6 (phospholipase A2 group VI)
- PLCB1 (phospholipase C beta 1)
- PLCB2 (phospholipase C beta 2)
- PLCB3 (phospholipase C beta 3)
- PLCB4 (phospholipase C beta 4)
- PLD1 (phospholipase D1)
- PLD2 (phospholipase D2)
- PRKACA (protein kinase cAMP-activated catalytic subunit alpha)
- PRKACB (protein kinase cAMP-activated catalytic subunit beta)
- PRKACG (protein kinase cAMP-activated catalytic subunit gamma)
- PRKCA (protein kinase C alpha)
- PRKCB (protein kinase C beta)
- PRKCD (protein kinase C delta)
- PRKX (protein kinase cAMP-dependent X-linked catalytic subunit)
- PTK2B (protein tyrosine kinase 2 beta)
- RAF1 (Raf-1 proto-oncogene, serine/threonine kinase)
- SOS1 (SOS Ras/Rac guanine nucleotide exchange factor 1)
- SOS2 (SOS Ras/Rho guanine nucleotide exchange factor 2)
- SRC (SRC proto-oncogene, non-receptor tyrosine kinase)

Gene list: KEGG_GNRH_SIGNALING_PATHWAY
GnRH signaling pathway. Gonadotropin-releasing hormone (GnRH) secretion from the hypothalamus acts upon its receptor in the anterior pituitary to regulate the production and release of the gonadotropins, LH and FSH. The GnRHR is coupled to Gq/11 proteins to activate phospholipase C which transmits its signal to diacylglycerol (DAG) and inositol 1,4,5-trisphosphate (IP3). DAG activates the intracellular protein kinase C (PKC) pathway and IP3 stimulates release of intracellular calcium. In addition to the classical Gq/11, coupling of Gs is occasionally observed in a cell-specific fashion. Signaling downstream of protein kinase C (PKC) leads to transactivation of the epidermal growth factor (EGF) receptor and activation of mitogen-activated protein kinases (MAPKs), including extracellular-signal-regulated kinase (ERK), Jun N-terminal kinase (JNK) and p38 MAPK. Active MAPKs translocate to the nucleus, resulting in activation of transcription factors and rapid induction of early genes.
Exact source: hsa04912
